L-741,626
Homo sapiens, Probes & Drugs

Targets (35):
- ADRA1A (adrenoceptor alpha 1A): biochemical pActivity 6.2
- ADRA2A (adrenoceptor alpha 2A): biochemical pActivity 5.42
- ADRA2B (adrenoceptor alpha 2B): biochemical pActivity 6.22
- CHRM1 (cholinergic receptor muscarinic 1): biochemical pActivity 4.93
- CHRM5 (cholinergic receptor muscarinic 5): biochemical pActivity 6.24
- CYP1A2 (cytochrome P450 family 1 subfamily A member 2): biochemical pActivity 4.5
- CYP2D6 (cytochrome P450 family 2 subfamily D member 6 (gene/pseudogene)): biochemical pActivity 6.5
- CYP3A4 (cytochrome P450 family 3 subfamily A member 4): biochemical pActivity 5.6
- DRD1 (dopamine receptor D1): biochemical pActivity 6.06
- DRD2 (dopamine receptor D2): antagonist; biochemical pActivity 8.2; cellular pActivity 8.12
- DRD3 (dopamine receptor D3): biochemical pActivity 6.86; cellular pActivity 7.04
- DRD4 (dopamine receptor D4): biochemical pActivity 5.96; cellular pActivity 6.35
- DRD5 (dopamine receptor D5): biochemical pActivity 6.2
- HTR1A (5-hydroxytryptamine receptor 1A): biochemical pActivity 5.2
- HTR1B (5-hydroxytryptamine receptor 1B): biochemical pActivity 6.0
- HTR1D (5-hydroxytryptamine receptor 1D): biochemical pActivity 6.0
- HTR2A (5-hydroxytryptamine receptor 2A): antagonist; biochemical pActivity 6.5
- HTR2B (5-hydroxytryptamine receptor 2B): antagonist; biochemical pActivity 6.2
- HTR2C (5-hydroxytryptamine receptor 2C): biochemical pActivity 5.18
- KMT2A (lysine methyltransferase 2A): biochemical pActivity 4.95
- LEF: biochemical pActivity 4.8
- LMNA (lamin A/C): biochemical pActivity 8.05
- MEN1 (menin 1): biochemical pActivity 4.95
- MTOR (mechanistic target of rapamycin kinase): cellular pActivity 5.23
- NFO: biochemical pActivity 5.95
- OPRM1 (opioid receptor mu 1): biochemical pActivity 7.29
- PMP22 (peripheral myelin protein 22): biochemical pActivity 4.37
- RECQL (RecQ like helicase): biochemical pActivity 5.1
- SIGMAR1 (sigma receptor chaperone 1): biochemical pActivity 7.71
- SLC6A2 (solute carrier family 6 member 2): biochemical pActivity 5.83
- SLC6A3 (solute carrier family 6 member 3): biochemical pActivity 5.85
- SLC6A4 (solute carrier family 6 member 4): biochemical pActivity 7.53
- THPO (thrombopoietin): biochemical pActivity 5.0
- TMEM97 (transmembrane protein 97): biochemical pActivity 6.57
- TSHR (thyroid stimulating hormone receptor): biochemical pActivity 5.5
